Organism: Homo sapiens
Source: Harmonizome dataset NURSA Protein Complexes
Set type: protein complex
Association: protein-protein complex associations by identification of protein in complex recovered using IP-MS
Measurement: protein complex by immuno-precipitation followed by mass spectrometry

Genes (100):
SMTN, DCD, NIBAN2, CLTC, HNRNPU, PCMT1, TUBA1C, UBA52, TRIM21, MAP7, MIOS, ACTB, HSPA8, DSP, KARS1, CARMIL1, NDRG1, CNOT1, BAG3, STARD3, SEC16A, PIP5K1A, RBFOX1, TUBB, C4B,
CEP162, NADSYN1, SYNE2, BRD8, SEPTIN2, IARS1, MARK2, MTCL3, SEPTIN9, KATNAL2, CLASP2, CTTNBP2NL, NCKAP1, DYNLL2, SQSTM1, NFKB2, HSP90AB1, STRN, HSPA2, ISYNA1, EEF1A1, CLASP1, HSPA1L, HSPB1, CCDC102A,
PRKCQ, REL, HSPA1B, PUS3, SEPTIN7, STRN4, TUBB2A, ACTBL2, GPATCH2L, MARS1, CBL, IQGAP1, PPFIBP1, HSPA5, WDHD1, CAST, GIT1, AHNAK, NUCLEOLIN, TUBB6, HSPA6, FNBP4, HSP90AA1, ARHGEF7, AKT3,
EEF1A2, EEF1G, PIP5K1B, LARS1, GANAB, VPS28, NR1I3, STRN3, WASHC2A, STRIP2, GAK, EPRS1, ACTG2, INTS9, MTCL1, PARD3, EFHB, OR6C1, SEPTIN6, TUBB4B, CAPZB, CLCF1, CYP2E1, VIM, TUBA3E

Set: CBC22 (MLST8)
